# Diffuse Panbronchiolitis

Organism: Rattus norvegicus
Source: Rat Genome Database disease ontology annotations
Evidence codes: ISO sequence orthology

Genes annotated directly (5):
- Mbl2 (mannose binding lectin 2): susceptibility, ISO PMID:15249448
- Muc5ac (mucin 5AC, oligomeric mucus/gel-forming): ISO PMID:15364771
- Muc5b (mucin 5B, oligomeric mucus/gel-forming): ISO PMID:15709052
- Mucl3 (mucin like 3): ISO from CTD PMID:22152429
- Tap2 (transporter 2, ATP binding cassette subfamily B member): susceptibility, ISO PMID:10323341

Shown not to apply (1):
- Gc (vitamin D binding protein): no association, ISO PMID:11757623

Identifier: DOID:9007425
Synonyms: DPB; PBLT
Parent terms: is a bronchiolitis; is a Haemophilus Infections
